Organism: Homo sapiens
Source: Rat Genome Database disease ontology annotations
Evidence codes: IAGP association of genotype and phenotype

Genes annotated directly (1):
- ANKLE2 (ankyrin repeat and LEM domain containing 2): IAGP from ClinVar; IAGP from OMIM; IAGP from ClinVar PMID:25259927; 2 more

Disease: primary autosomal recessive microcephaly 16
A primary autosomal recessive microcephaly that has material basis in homozygous or compound heterozygous mutation in the ANKLE2 gene on chromosome 12q24.
Identifier: DOID:0070289
Synonyms: ANKLE2-RELATED CONDITION; MCPH16
Parent terms: is a autosomal recessive primary microcephaly
